Organism: Homo sapiens
Source: Harmonizome dataset GO Biological Process Annotations 2025
Set type: biological process
Association: gene-biological process associations from curated gene annotations
Measurement: association by literature curation

Genes (8):
- NEU2 (neuraminidase 2)
- CTBS (chitobiase)
- MANBA (mannosidase beta)
- NEU3 (neuraminidase 3)
- MAN2C1 (mannosidase alpha class 2C member 1)
- NEU4 (neuraminidase 4)
- GBA3 (glucosylceramidase beta 3 (gene/pseudogene))
- EGFL7 (EGF like domain multiple 7)

Set: oligosaccharide catabolic process
The chemical reactions and pathways resulting in the breakdown of oligosaccharides, molecules with between two and (about) 20 monosaccharide residues connected by glycosidic linkages. (Gene Ontology, GO_0009313)
Link: http://amigo.geneontology.org/amigo/term/GO:0009313
